Organism: Caenorhabditis elegans
Source: WormEnrichr library GO Molecular Function AutoRIF
Set type: genes linked to the term through PubMed papers that mention both

Genes (64):
- acr-16 (Acetylcholine receptor subunit alpha-type acr-16)
- acr-2 (Acetylcholine receptor subunit beta-type acr-2)
- acr-3 (Acetylcholine receptor subunit beta-type acr-3)
- apl-1 (Amyloid-beta-like protein)
- avr-15 (Ig-like domain-containing protein;Neurotransmitter-gated ion-channel transmembrane domain-containing protein)
- calf-1 (CAlcium channel Localization Factor)
- cav-2 (Caveolin-2)
- cup-4 (Acetylcholine receptor-like protein cup-4)
- daf-12 (Nuclear hormone receptor HR3;Nuclear hormone receptor family member daf-12)
- daf-16 (Forkhead box protein O)
- dat-1 (Sodium-dependent dopamine transporter)
- deg-3 (Acetylcholine receptor subunit alpha-type deg-3)
- des-2 (Acetylcholine receptor DES-2-like protein;Acetylcholine receptor subunit alpha-type des-2)
- dma-1 (LRRCT domain-containing protein)
- egl-36 (Potassium voltage-gated channel protein egl-36)
- exp-1 (Gamma-aminobutyric acid receptor exp-1)
- F46C5.9 (WD_REPEATS_REGION domain-containing protein)
- gcy-35 (Guanylate cyclase domain-containing protein;Soluble guanylate cyclase gcy-35)
- gcy-36 (Soluble guanylate cyclase gcy-36)
- inx-6 (Innexin-6)
- islo-1 (Interactor with SLO-1)
- kvs-1 (BTB domain-containing protein)
- let-23 (Receptor tyrosine-protein kinase let-23;receptor protein-tyrosine kinase)
- lev-10 (CUB domain-containing protein)
- lev-9 (Protein lev-9)
- lig-4 (DNA ligase IV)
- lin-18 (Inactive tyrosine-protein kinase RYK)
- mec-10 (Degenerin mec-10)
- mec-4 (Degenerin mec-4)
- moa-1 (WSN domain-containing protein)
- moa-2 (Protein moa-2)
- nhx-2 (Na(+)/H(+) exchanger protein 2)
- npr-1 (Neuropeptide receptor npr-1)
- nstp-10 (GDP-fucose transporter;Sugar phosphate transporter domain-containing protein)
- ocr-2 (Ion transport domain-containing protein)
- odr-10 (Serpentine receptor class r-10)
- odr-4 (Odorant response abnormal protein 4)
- osm-9 (Ion transport domain-containing protein)
- pept-1 (Peptide transporter family 1)
- pept-2 (Peptide transporter family 2)
- pept-3 (Peptide transporter 3)
- rab-10 (Ras-related protein Rab-10)
- ric-3 (Resistance to inhibitors of cholinesterase protein 3)
- slo-1 (BK channel;Calcium-activated potassium channel slo-1)
- spe-4 (Presenilin spe-4)
- spe-8 (Spermatocyte protein spe-8)
- sup-10 (Putative potassium channel regulatory protein sup-10)
- sup-9 (Two pore potassium channel protein sup-9)
- tax-2 (Cyclic nucleotide-binding domain-containing protein)
- tmd-2 (Tropomodulin)
- twk-18 (TWiK family of potassium channels protein 18)
- unc-116 (Kinesin heavy chain)
- unc-2 (Voltage-dependent calcium channel type A subunit alpha-1)
- unc-32 (V-type proton ATPase 116 kDa subunit a 1)
- unc-36 (Voltage-dependent calcium channel unc-36)
- unc-38 (Acetylcholine receptor subunit alpha-type unc-38)
- unc-49 (Gamma-aminobutyric acid receptor subunit beta;Neur_chan_memb domain-containing protein;Neurotransmitter-gated ion-channel ligand-binding domain-containing protein;Neurotransmitter-gated ion-channel transmembrane domain-containing protein;uncharacterized protein)
- unc-93 (Putative potassium channel regulatory protein unc-93)
- vha-1 (V-type proton ATPase 16 kDa proteolipid subunit c 1)
- vha-11 (V-type proton ATPase subunit C)
- vha-4 (V-type proton ATPase 21 kDa proteolipid subunit c'')
- vha-5 (V-type proton ATPase 116 kDa subunit a 2)
- vha-6 (V-type proton ATPase 116 kDa subunit a 3)
- vha-7 (V-type proton ATPase 116 kDa subunit a 4)

Gene list: P-P-bond-hydrolysis-driven transmembrane transporter activity (GO:0015405)
